Organism: Rattus norvegicus
Source: miEAA, miRWalk GO mature

microRNAs (3):
- rno-miR-29b-3p
- rno-miR-133a-3p
- rno-miR-34a-5p

microRNA set: GO0010812 negative regulation of cell substrate adhesion
